Organism: Xenopus tropicalis
Source: Xenbase phenotype annotations

Genes whose perturbation gives this phenotype (1):
- cfap45 (cilia and flagella associated protein 45): morpholino injection PMID:37172641

Phenotype: abnormally localised actin filament
An abnormally localised actin filament.
Identifier: XPO:0131561
Synonyms: abnormal position of actin filament
